Organism: Candida dubliniensis CD36
Source: Gene Ontology annotations
Aspect: biological process
Evidence codes: IEA electronic annotation

Genes annotated directly: acts upstream of or within, IEA (8):
HST6 CD36_21070 RBP1 RAS1 CSC25 CD36_73550 HST7 CDC4

Further genes annotated to more specific terms (14):
SLM2, CD36_13040, CD36_61060, PFY1, MYO2, VPS22, CD36_10560, ACF2, STE3, XOG1, ENG1, CD36_26170, CD36_41840, MDS3

GO term: conjugation with cellular fusion
A conjugation process that results in the union of cellular and genetic information from compatible mating types. An example of this process is found in Saccharomyces cerevisiae.
Identifier: GO:0000747
Parent terms: is a sexual reproduction
Child terms with annotated genes: karyogamy involved in conjugation with cellular fusion (3); nuclear migration involved in conjugation with cellular fusion (1); cytogamy (6); pheromone response MAPK cascade (3); mating projection tip cell wall disassembly (4)
